Pathway: RSK activation
Species: Rattus norvegicus
Database: Reactome, Enrichment Map gene sets
Identifier: 10186987
Note: members projected from human orthologs

Genes (4):
- Rps6ka1 (ribosomal protein S6 kinase A1)
- Rps6ka2 (ribosomal protein S6 kinase A2)
- Rps6ka3 (ribosomal protein S6 kinase A3)
- Rps6ka6 (ribosomal protein S6 kinase A6)
